# acyltransferase activity, transferring groups other than amino-acyl groups

Organism: Saccharomyces cerevisiae S288C
Source: Gene Ontology annotations
Aspect: molecular function
Evidence codes: IBA biological aspect of ancestor; IDA direct assay; IEA electronic annotation; IMP mutant phenotype; ISA sequence alignment

Catalysis of the transfer of an acyl group, other than amino-acyl, from one compound (donor) to another (acceptor).

Genes annotated directly (4):
- ALE1 (lysophospholipid acyltransferase): enables, IDA PMID:17890783; IMP PMID:17890783
- AYT1 (acetyltransferase): enables, IBA
- GUP1 (O-acyltransferase): enables, IMP PMID:16597698; IMP PMID:18036137; IBA
- GUP2 (putative O-acyltransferase): enables, IBA; ISA PMID:10694878

Genes annotated directly: enables, IEA (27):
ARD1, ARE1, ARE2, DGA1, ELP3, ERG10, FAS1, GCN5, GNA1, HAT1, HPA2, HPA3, KAE1, KRE33, LRO1, MAK3, MET2, NAT3, NAT4, NAT5, PAA1, POT1, QRI7, RPN11, SPT10,
YIR042C, YJR098C

Further genes annotated to more specific terms (82):
AHC1 AIM22 AKR1 AKR2 ALE2 ATF1 ATF2 BIO6 CAT2 CEM1 CLD1 EAF6 EAT1 ECM18 ECO1 EEB1 EHT1 ELO1 ELO2 ELO3 EPL1 ERF2 ESA1 FAS2 GPC1
GPT2 GWT1 HAT2 HEM1 HST1 HST2 HST3 HST4 IAT4 ICT1 KGD2 LAC1 LAG1 LAT1 LCB1 LCB2 LIP1 LIP2 LOA1 MAK10 MAK31 MCT1 MDM20 MLG1 NAT1
NGG1 NMT1 PBI1 PBS2 PFA3 PFA4 PFA5 RTT109 SAS2 SAS3 SAS4 SAS5 SCT1 SGF73 SHR5 SIR2 SLC1 SLI1 SWF1 TAF1 TAZ1 TGL3 TGL4 TGL5 TRA1
YAT1 YAT2 YJL218W YKT6 YNG1 YNG2 YPC1

Identifier: GO:0016747
Synonyms: transferase activity, transferring acyl groups other than amino-acyl groups
Parent terms: is a acyltransferase activity
Child terms with annotated genes: acetyl-CoA C-acyltransferase activity (2); fatty acid synthase activity (2); 3-oxoacyl-[acyl-carrier-protein] synthase activity (2); fatty-acyl-CoA synthase activity (2); glycerol-3-phosphate O-acyltransferase activity (2); sterol O-acyltransferase activity (2); 8-amino-7-oxononanoate synthase activity (1); fatty acid elongase activity (3); carnitine O-acyltransferase activity (3); acetyltransferase activity (56); palmitoyltransferase activity (13); acylglycerol O-acyltransferase activity (7); malonyltransferase activity (2); succinyltransferase activity (2); lipoyltransferase activity (1); myristoyltransferase activity (1); protein-cysteine S-acyltransferase activity (7); glucosaminyl-phosphatidylinositol O-acyltransferase activity (1); lipoyl(octanoyl) transferase activity (1); alcohol O-acyltransferase activity (5); phospholipid:diacylglycerol acyltransferase activity (1); 1-acylglycerophosphocholine O-acyltransferase activity (3); sphingosine N-acyltransferase activity (4); tRNA N(6)-L-threonylcarbamoyladenine synthase activity (2); lysophospholipid acyltransferase activity (11); glycero-3-phosphocholine acyltransferase activity (1); peptide 2-hydroxyisobutyryltransferase activity (1); 1-acylglycerophosphoethanolamine O-acyltransferase activity (3); 1-acylglycerophosphoserine O-acyltransferase activity (2); peptide crotonyltransferase activity (2); protein N-acyltransferase activity (31); NAD-dependent protein lysine deacylase activity (5)
